# regulation of secretion of lysosomal enzymes

Organism: Dictyostelium discoideum
Source: Gene Ontology annotations
Aspect: biological process
Evidence codes: IMP mutant phenotype

Any process that modulates the rate, frequency or extent of secretion of lysosomal enzymes, the controlled release of lysosomal enzymes by a cell.

Genes annotated directly (2):
- DDB_G0279823 (hypothetical protein): acts upstream of or within, IMP PMID:33583106
- rabS (Rab GTPase): acts upstream of or within, IMP PMID:29843387

Identifier: GO:0090182
Parent terms: is a regulation of protein secretion
Regulates: regulates secretion of lysosomal enzymes
